# adenoid squamous cell carcinoma

Organism: Homo sapiens
Source: Rat Genome Database disease ontology annotations
Evidence codes: ISO sequence orthology

A squamous cell carcinoma that is characterized by a tubular microscopic pattern and keratinocyte acantholysis.

Genes annotated directly (1):
- HNF1A (HNF1 homeobox A): ISO PMID:10489374

Identifier: DOID:5524
Synonyms: acantholytic squamous cell carcinoma; adenoacanthoma; adenocarcinoma with squamous metaplasia; pseudoglandular squamous carcinoma
Parent terms: is a tonsil squamous cell carcinoma
